GO term: microtubule-based transport
Species: Sus scrofa
Database: Gene Ontology annotations
Description: A microtubule-based process that results in the transport of organelles, other microtubules, or other cellular components. Examples include motor-driven movement along microtubules and movement driven by polymerization or depolymerization of microtubules.
Identifier: GO:0099111
Parent terms: is a transport
Child terms with annotated genes: epithelial cilium movement involved in extracellular fluid movement (8); transport along microtubule (117); microtubule-based protein transport (7)
Aspect: biological process
Evidence codes: ISS sequence or structural similarity

Genes annotated directly (1):
- GJA1 (gap junction protein alpha 1): involved in, ISS

Further genes annotated to more specific terms (124):
FLOT2, DCTN4, LOC102165761, WDR35, BICDL1, PAFAH1B1, SYBU, IFT25, STAU2, IFT54, MGARP, IFT88, KIF16B, ARMCX3, TTC21B, KIF17, KIF1A, DNAAF4, DCTN3, IFT140, NETO1, ACTR1A, RHOT2, KIF1B, RAB1A,
TULP3, AP3S2, SPAG17, WDR19, KIFBP, IFT46, ATG5, DLG2, CCDC40, SFPQ, DYNC2LI1, KIF5C, SPG11, AP3B1, RFX3, ARL8A, KIF3C, SPAST, BLOC1S2, HAP1, BICDL2, NEFL, DCTN1, SSX2IP, IFT81,
IFT172, SNAPIN, IFT43, HSBP1, ARHGAP21, DYNC2I1, CAPZA1, BORCS5, DCTN5, ODAD4, ACTR10, BLOC1S3, A0A287AYW1, CEP131, DNAAF2, HDAC6, IFT56, TTC21A, HSPB1, ACTB, CILK1, AP3D1, TRIM46, HIF1A, HTT,
CLN3, ADCY10, VAMP7, IFT74, PURA, BICD1, DYNC1I1, MECP2, CAPZB, DCTN2, DYNC2I2, FYCO1, BLOC1S1, RAB17, KIF1C, LCA5, IFT52, TMEM201, PCM1, DNAAF11, CLIP3, TRAK2, BLOC1S4, ACTR1B, LCA5L,
MAP1A, ARMCX2, RAB21, KIF3B, DYNLT2B, GRK2, BICD2, KIF5B, LOC100520992, KIF3A, MAK, ARL8B, DCTN6, IFT27, TMEM108, BLOC1S5, IFT57, ARRB1, SUN1, DTNBP1, KIFC2, SOD1, IFT122, APP
